Relations of Homo sapiens ATF1 in MSigDB transcription factor motif sets, through Pathway Commons

ATF1 controls expression of ADAMTS3; ADARB2; AFF2; AFF4; AKIRIN1; ANGPT1; AQP7; AREG; ARG2; ATL2; ATP6V0C; BABAM2; BNIP3L; BSND; C11orf87; C1orf35; CACNA1G; CALD1; CBX8; CCN4; CCND1; CCNI; CD2AP; CD37; CDC42.
ATF1 controls expression of CDX2; CDX4; CENPE; CFL2; CHGB; CHMP1B; CLDN7; CNN3; COL1A1; COPB1; COQ10A; CORO6; CPNE1; CREB3L2; CREM; CSF2; CSF3; CTC1; CUTA; CYLD; DAAM2; DDIT3; DGUOK; DLG2; DNTTIP1.
ATF1 controls expression of DOK1; DUSP3; DYRK3; EEF2; EHD1; EIF4A1; EIF4A2; ELL2; ELOVL5; ERC1; ERF; ESRRG; FAM131A; FAM78A; FBXO33; FBXW11; FGF6; FLT1; FOS; FOSB; FOXD3; FOXP1; GDNF; GEM; GK.
ATF1 controls expression of GLI1; GNB4; GPM6B; GSE1; HABP4; HAND1; HAS1; HHIP; HOXA4; HOXB1; HOXB9; HOXC10; HS3ST2; HS3ST3A1; HSD11B1; HSP90AB1; HTR2C; ID1; IGFLR1; IKBKB; IRF2BPL; IRX4; IRX6; ISL1; ITK.
ATF1 controls expression of IVNS1ABP; JUND; KCNA5; KCNA6; KCNIP2; KCNMB3; KCTD8; KLF9; KLHL22; KRT33A; KTN1; LDHA; LHX1; LMCD1; LMO4; LOXL3; MAF; MAFF; MAGED2; MAP1LC3A; MAPK10; MBD6; MBNL2; MCAM; MLLT6.
ATF1 controls expression of MROH5; NANS; NCALD; NDP; NEDD1; NEUROD6; NFIL3; NOL4; NOVA1; NOVA2; NR2E1; NR6A1; NRF1; NRXN1; NTRK2; OGDH; OSBPL9; OSR1; PAFAH1B1; PAK1; PARD6A; PAX1; PCK1; PCSK1; PDE4D.
ATF1 controls expression of PDGFA; PDP1; PDZD8; PER1; PFAS; PLEKHA1; PPARD; PPARGC1B; PPM1J; PPP2R5C; PRDM12; PSENEN; PTPRU; RAB25; RAI1; RBKS; RET; RNF148; RNF44; RNPS1; RPL23A; RPL4; RRM2B; RUNDC3A; SCAMP5.
ATF1 controls expression of SCG2; SCP2D1; SDHB; SEC23A; SEZ6L2; SIDT2; SIK1; SIK2; SLC18A2; SLC38A1; SMAD6; SNAP25; SOX11; SPATA20; SPATA32; SPATC1; SPMIP5; SPRED2; SRSF6; SST; STAT6; STC2; SULT4A1; SUMO4; SUV39H2.
ATF1 controls expression of SYT13; TAMALIN; TBC1D23; TFE3; TGIF2; TH; THRA; TMEM147; TMEM263; TMEM86A; TOP1; TPM4; TRIB1; TRIM39; TSC22D2; TSC22D3; TSPYL5; U2AF1L4; UBE2H; UCN; USP48; VGF [PMID 1377233, 1570299, 1861162, 2017159, 2676516, 7595538 and 11 more]; VIP; WFDC3; YEATS2.
ATF1 controls expression of YPEL4; YWHAZ; ZBTB18; ZFAND5; ZWILCH.
ATF1 has its expression controlled by ATF4; CREB1; E4F1; MYC; YY1.